# hard palate development

Organism: Rattus norvegicus
Source: Gene Ontology annotations
Aspect: biological process
Evidence codes: IEA electronic annotation; ISO sequence orthology; ISS sequence or structural similarity

The biological process whose specific outcome is the progression of the hard palate from an initial condition to its mature state. This process begins with the formation of the structure and ends with the mature structure, whatever form that may be including its natural destruction. The hard palate is the anterior portion of the palate consisting of bone and mucous membranes.

Genes annotated directly (2):
- Foxe1 (forkhead box E1): involved in, ISO
- Sox11 (SRY-box transcription factor 11): involved in, ISS; IEA; ISO

Genes annotated directly: acts upstream of or within, ISO (9):
- Tbx1 (T-box transcription factor 1)
- Itgb6 (integrin subunit beta 6)
- Fzd1 (frizzled class receptor 1)
- Itgb8 (integrin subunit beta 8)
- Dlg1 (discs large MAGUK scaffold protein 1)
- Arl15 (ARF like GTPase 15)
- Gabrb3 (gamma-aminobutyric acid type A receptor subunit beta 3)
- Fzd2 (frizzled class receptor 2)
- Mmp25 (matrix metallopeptidase 25)

Identifier: GO:0060022
Synonyms: palatum durum development
Parent terms: is a animal gross anatomical part developmental process; part of secondary palate development
